larval prothoracic segment
Drosophila melanogaster, Alliance of Genome Resources curated wild-type expression

Any prothoracic segment of the larva.

Identifier: FBbt:00001743
Parent terms: is a prothoracic segment; is a larval thoracic segment
Child terms with annotated genes: humeral disc (7); prothoracic leg disc (19); larval prothoracic dorsal sensory cluster (1); hypodermal muscle of prothorax (2); larval prothoracic neuromere (1)

Genes expressed here (2):
- Appl (beta amyloid protein precursor-like): (larval stage, immunohistochemistry) PMID:8764652
- Burs (Bursicon): (third instar larval stage, in situ reporter) PMID:19118171; (third instar larval stage, immunohistochemistry) PMID:19118171

Further genes annotated to more specific terms (28):
ac Act57B al alphaTub85E Alr Antp ase bab1 betaTub60D ds dsx esg fkh gcm grn heca js klu lama lms Met Mmp1 mthl10 phtm rgn
Scr tau vg
